Organism: Rattus norvegicus
Source: Rat Genome Database Pathway Ontology annotations
Evidence codes: ISO sequence orthology

Genes annotated directly: ISO from SMPDB (59):
Atp1a1 Atp1a2 Tnnc1 Adrb1 Kcnj3 Kcnk1 Kcnd3 Kcnq1 Scn5a Tnni1 Tnnt1 Tnni3 Tnnc2 Itpr1 Tpm2 Atp1b3 Pln Abcc8 Dlg1 Hcn4 Abcc9 Prkaca Prkar1a Cacnb1 Kcnj5
Atp1a4 Tnnt2 Cacna1g Fxyd2 Atp1b4 Tnnt3 Tpm1 Plcb1 Slc8a1 Atp1b2 Tnni2 Mylk Sntb1 Kcnip2 Atp2a2 Cacna1h Kcnj8 Kcne2 Calm1 Sntb2 Atp1b1 Kcnh2 Atp1a3 Snta1 Cacna2d2
Kcnj11 Agtr1a Chrm2 Kcnj4 Ryr2 Kcna5 Kcne1 Kcnj2 Cacna1c

Pathway: isoprenaline pharmacodynamics pathway
The pathway of isoprenaline-target interaction and of the biochemical or physiological responses to drug. The drug is a non-selective beta adrenergic agonist used for the treatment of heart block and slow heart rate.  Genetic variations can cause differences in the response of the organism to the drug.
Identifier: PW:0002503
Parent terms: is a isoprenaline drug pathway
